Organism: Mus musculus
Source: MSigDB 2026.2.Mm, Reactome pathways

Members (36):
- Cma1 (chymase 1, mast cell)
- Col18a1 (collagen, type XVIII, alpha 1)
- Ctrb1 (chymotrypsinogen B1)
- Ctsg (cathepsin G)
- Ctsk (cathepsin K)
- Elane (elastase, neutrophil expressed)
- Furin (furin, paired basic amino acid cleaving enzyme)
- Klkb1 (kallikrein B, plasma 1)
- Mmp10 (matrix metallopeptidase 10)
- Mmp11 (matrix metallopeptidase 11)
- Mmp13 (matrix metallopeptidase 13)
- Mmp14 (matrix metallopeptidase 14 (membrane-inserted))
- Mmp15 (matrix metallopeptidase 15)
- Mmp16 (matrix metallopeptidase 16)
- Mmp17 (matrix metallopeptidase 17)
- Mmp1b (matrix metallopeptidase 1b (interstitial collagenase))
- Mmp2 (matrix metallopeptidase 2)
- Mmp24 (matrix metallopeptidase 24)
- Mmp25 (matrix metallopeptidase 25)
- Mmp3 (matrix metallopeptidase 3)
- Mmp7 (matrix metallopeptidase 7)
- Mmp8 (matrix metallopeptidase 8)
- Mmp9 (matrix metallopeptidase 9)
- Plg (plasminogen)
- Prss1 (serine protease 1 (trypsin 1))
- Prss1l (serine protease 1 (trypsin 1) like)
- Prss2 (serine protease 2)
- Prss3 (serine protease 3)
- Prss3l (serine protease 3 like)
- Spock3 (sparc/osteonectin, cwcv and kazal-like domains proteoglycan 3)
- Timp1 (tissue inhibitor of metalloproteinase 1)
- Timp2 (tissue inhibitor of metalloproteinase 2)
- Tpsb2 (tryptase beta 2)
- Try10 (trypsin 10)
- Try4 (trypsin 4)
- Try5 (trypsin 5)

Set: REACTOME_ACTIVATION_OF_MATRIX_METALLOPROTEINASES
Activation of Matrix Metalloproteinases
Exact source: R-MMU-1592389
